Gene set: Kidney-L2-Papillary Tip Epithelial
Species: Homo sapiens
Database: Enrichr library Azimuth 2023
Set type: marker genes of a cell type
Resource: https://azimuth.hubmapconsortium.org/

Genes (9):
DHRS2, EEF1A1, EHF, GPX2, TACSTD2, LCN2, S100A6, SLPI, SPINK1
